nonautoimmune hyperthyroidism
Xenopus laevis, Alliance of Genome Resources disease annotations

A hyperthyroidism that is characterized by passive transfer of maternal autoantibodies and that has material basis in heterozygous mutation in the thyroid-stimulating hormone receptor gene (TSHR) on chromosome 14q31.

Identifier: DOID:0081101
Synonyms: nonautoimmune hyperthyroidism, autosomal dominant; nonautoimmune hyperthyroidism, congenital; Toxic Thyroid Hyperplasia, Autosomal Dominant
Parent terms: is a autosomal dominant disease; is a hyperthyroidism
Evidence codes: IEA electronic annotation

Associated genes (2):
- tshr.L (thyroid stimulating hormone receptor L homeolog): implicated via orthology, IEA based on TSHR (Hsa)
- tshr.S (thyroid stimulating hormone receptor S homeolog): implicated via orthology, IEA based on TSHR (Hsa)
